peptidyl-proline dioxygenase activity
Schizosaccharomyces pombe, Gene Ontology annotations

Catalysis of the reaction: peptidyl L-proline + 2-oxoglutarate + O2 = peptidyl hydroxy-L-proline + succinate + CO2.

Identifier: GO:0031543
Parent terms: is a 2-oxoglutarate-dependent dioxygenase activity; is a catalytic activity, acting on a protein
Aspect: molecular function
Evidence codes: IBA biological aspect of ancestor; IDA direct assay; IEA electronic annotation

Genes annotated directly (1):
- ofd1 (2-oxoglutarate and Fe(2+) dioxygenase domain-containing protein 1): enables, IDA PMID:24550462; IDA (happens during cellular response to hypoxia; has input rps2302) PMID:29083304; IDA (has input rps23) PMID:29083304; IBA; 1 more
